Organism: Mus musculus
Source: Alliance of Genome Resources disease annotations
Evidence codes: IEA electronic annotation

Associated genes (1):
- Kdm2b (lysine (K)-specific demethylase 2B): implicated via orthology, IEA based on KDM2B (Hsa)

Disease: neurodevelopmental disorder with congenital cardiac defects and variable renal and ocular abnormalities
A autosomal dominant intellectual developmental disorder characterized by global developmental delay with hypotonia, mildly delayed walking and speech acquisition, impaired intellectual development ranging from learning difficulties to severe cognitive impairment, behavioral abnormalities or autistic features, and congenital heart defects that has material basis in heterozygous mutation in the KDM2B gene on chromosome 12q24.
Identifier: DOID:0070694
Synonyms: NEDCRO
Parent terms: is a autosomal dominant intellectual developmental disorder
